Organism: Saccharomyces cerevisiae S288C
Source: Alliance of Genome Resources disease annotations
Evidence codes: IEA electronic annotation

Associated genes (1):
- YVC1 (Yvc1p): implicated via orthology, IEA based on TRPV3 (Hsa)

Disease: autosomal dominant mutilating palmoplantar keratoderma with periorificial keratotic plaques
A mutilating palmoplantar keratoderma with periorificial keratotic plaques that has material basis in heterozygous mutation in the TRPV3 gene on chromosome 17p13.2.
Identifier: DOID:0112013
Synonyms: autosomal dominant Olmsted syndrome; mutilating palmoplantar keratoderma with periorificial keratotic plaques 1; OLMS1; Olmsted syndrome 1; PPKM1
Parent terms: is a autosomal dominant disease; is a mutilating palmoplantar keratoderma with periorificial keratotic plaques
